# autosomal dominant distal hereditary motor neuronopathy 11

Organism: Xenopus tropicalis
Source: Alliance of Genome Resources disease annotations
Evidence codes: IEA electronic annotation

An autosomal dominant distal hereditary motor neuronopathy that is characterized by juvenile or young-adult onset of distal limb muscle weakness and atrophy mainly affecting the lower limbs, resulting in gait instability and walking difficulties and that has material basis in heterozygous mutation in the SPTAN1 gene on chromosome 9q34.

Associated genes (1):
- sptan1 (spectrin, alpha, non-erythrocytic 1): implicated via orthology, IEA based on SPTAN1 (Hsa)

Identifier: DOID:0081400
Synonyms: DHMN11; distal hereditary motor neuronopathy 11; distal hereditary motor neuropathy type 11; HMND11
Parent terms: is a autosomal dominant distal hereditary motor neuronopathy
